Organism: Mus musculus
Source: Gene Ontology annotations
Aspect: biological process
Evidence codes: IDA direct assay; IEA electronic annotation; IMP mutant phenotype; ISO sequence orthology

Genes annotated directly (6):
- Ccl5 (C-C motif chemokine ligand 5): involved in, IMP PMID:16208318
- Ccr5 (C-C motif chemokine receptor 5): involved in, IDA PMID:16208318
- Ghsr (growth hormone secretagogue receptor): involved in, ISO; IEA
- Nod2 (nucleotide-binding oligomerization domain containing 2): involved in, IDA PMID:21156799
- Selenos (selenoprotein S): involved in, IEA; ISO
- St6gal1 (beta galactoside alpha 2,6 sialyltransferase 1): involved in, ISO

GO term: negative regulation of macrophage apoptotic process
Any process that stops, prevents, or reduces the frequency, rate or extent of macrophage apoptotic process.
Identifier: GO:2000110
Parent terms: is a negative regulation of myeloid cell apoptotic process; is a negative regulation of leukocyte apoptotic process; is a regulation of macrophage apoptotic process
Regulates: negatively regulates macrophage apoptotic process
